Organism: Homo sapiens
Source: Harmonizome dataset HMDB Metabolites of Enzymes
Set type: metabolite
Association: protein-metabolite associations by manual literature curation
Measurement: association by literature curation

Genes (18):
UGT1A6 UGT1A4 UGT1A7 UGT1A5 UGT2B28 UGT2A3 UGT1A1 UGT1A9 UGT2B7 UGT2B10 UGT2A1 UGT1A10 UGT1A3 UGT2B15 UGT2B4 UGT2B11 UGT2B17 UGT1A8

Gene set: Morphine-6-glucuronide
A morphinane alkaloid that has formula C23H27NO9. (Chemical Entities of Biological Interest Ontology, CHEBI_80581)
Link: http://www.hmdb.ca/metabolites/HMDB41937
